# PD217396

Organism: Homo sapiens
Source: Probes & Drugs

Targets (5):
- GAA (alpha glucosidase): biochemical pActivity 4.85
- TSHR (thyroid stimulating hormone receptor): biochemical pActivity 5.2
- TGR: biochemical pActivity 4.65
- LMNA (lamin A/C): biochemical pActivity 4.9
- ALDH1A1 (aldehyde dehydrogenase 1 family member A1): biochemical pActivity 4.4
